Gene list: WP_MIR_127_IN_MESENDODERM_DIFFERENTIATION
Species: Mus musculus
Database: MSigDB 2026.2.Mm, WikiPathways
Description: miR 127 in mesendoderm differentiation
Exact source: WP3991

Members (10):
- Acvr1 (activin A receptor, type 1)
- Acvr2a (activin receptor IIA)
- Cfc1 (cryptic, EGF-CFC family member 1)
- Foxa2 (forkhead box A2)
- Lefty2 (left-right determination factor 2)
- Mir127 (microRNA 127)
- Nodal (nodal growth differentiation factor)
- Smad2 (SMAD family member 2)
- Smad4 (SMAD family member 4)
- T (brachyury, T-box transcription factor T)
